Organism: Xenopus laevis
Source: Gene Ontology annotations
Aspect: cellular component
Evidence codes: IEA electronic annotation

Genes annotated directly: part of, IEA (6):
ppp4r3b.L, ppp4r3a.L, ppp4r2.L, ppp4r3b.S, ppp4r3a.S, ppp4r2.S

GO term: protein phosphatase 4 complex
A protein serine/threonine phosphatase complex formed by the catalytic subunit of protein phosphatase 4 plus one or more regulatory subunits.
Identifier: GO:0030289
Parent terms: is a protein serine/threonine phosphatase complex
